# TK10

Organism: Homo sapiens
Source: Enrichr library NCI-60 Cancer Cell Lines
Set type: genes highly expressed in a cancer cell line relative to other lines
Resource: http://biogps.org/downloads/

Genes (148):
ANKRD53, UGCG, PLPBP, NHLH2, CREB5, CTAGE9, NUP62, TBC1D12, FAF1, DRC3, HSPH1, COA7, USP36, ASH1L, PTBP3, MCM10, PARD3, PSMD12, CEP250, MAST2, CREB1, HOXA5, HAVCR1, RLF, HOXA7,
CAP1, ARL4C, MTNAP1, CLSPN, JAK1, TRIM66, PPT1, SIRPB1, NPEPPS, PAWR, EFCAB14, ECPAS, CDCA8, HOXA4, SKAP2, FNTA, TRMO, KL, MGLL, FAM171A1, PXMP2, BICC1, PDZK1, IL15RA, MAGOH2P,
PLEKHA2, PDE6A, PLAAT2, STAT1, AK3L1, ART4, HECTD3, DUSP10, TMCO1, RASA1, MYBL1, ROR1, DEPDC1, PRPF4, GCNT1, ZMIZ2, SEMA6C, MAGOH, SCMH1, REM1, PML, CACNA1I, ZMYND11, MED8, SEMA6A,
ARF3, AREG, HNF1B, MAP3K20, TRIM14, RNF220, PTPRF, NHERF4, ESR1, TNFRSF9, CDC20, CDC14B, ZC3H13, CDK6, PPP2R2B, KPNB1, NOTCH2, TRAPPC3, TAPBPL, LAMC2, SPRYD7, MRPS15, INAVA, CACYBP, WIPF2,
PFDN1, HOXA2, POU5F1P3, STARD8, OSBPL9, LNPEP, CWC25, NMT1, MTF1, LY75, TMEM51, C8orf44, ERC1, NAA35, RDH16, SFTPB, GALNT14, SMAD7, USP24, NMT2, ITPK1, PPP1R9A, FOXJ3, AK1, GRB14,
VCAM1, NUP85, IPO9, CERT1, ALPK3, PCSK5, AHCYL1, MYCBP, CANT1, ADORA1, PRKAA2, FHOD3, FAM120A, TAL1, KPNA3, SLC7A7, LEPROT, NEK3, MKNK1, MPZL1, CFLAR, S100A2, TCOF1
